Organism: Homo sapiens
Source: Harmonizome dataset DisGeNET Gene-Disease Associations
Set type: disease
Association: gene-disease associations curated from genetic association studies
Measurement: genetic association by data aggregation from genome-wide association and other genetic association studies

Genes (60):
- IL2 (interleukin 2)
- ZNF260 (zinc finger protein 260)
- ARID2 (AT-rich interaction domain 2)
- RBPJ (recombination signal binding protein for immunoglobulin kappa J region)
- IFIT3 (interferon induced protein with tetratricopeptide repeats 3)
- SON (SON DNA and RNA binding protein)
- GTF2E2 (general transcription factor IIE subunit 2)
- PEX1 (peroxisomal biogenesis factor 1)
- TPI1 (triosephosphate isomerase 1)
- SLC1A2 (solute carrier family 1 member 2)
- VEGFA (vascular endothelial growth factor A)
- GTF2H5 (general transcription factor IIH subunit 5)
- ARID1A (AT-rich interaction domain 1A)
- PMM2 (phosphomannomutase 2)
- EOGT (EGF domain specific O-linked N-acetylglucosamine transferase)
- MBP (myelin basic protein)
- SQSTM1 (sequestosome 1)
- SOD2 (superoxide dismutase 2)
- SFTPD (surfactant protein D)
- STIP1 (stress induced phosphoprotein 1)
- MS4A1 (membrane spanning 4-domains A1)
- ERCC2 (ERCC excision repair 2, TFIIH core complex helicase subunit)
- SERPINH1 (serpin family H member 1)
- TMCO1 (transmembrane and coiled-coil domains 1)
- MCOLN1 (mucolipin TRP cation channel 1)
- ERCC3 (ERCC excision repair 3, TFIIH core complex helicase subunit)
- NOP53 (NOP53 ribosome biogenesis factor)
- TLR2 (toll like receptor 2)
- DDHD2 (DDHD domain containing 2)
- IL6 (interleukin 6)
- CXCL8 (C-X-C motif chemokine ligand 8)
- ARHGEF5 (Rho guanine nucleotide exchange factor 5)
- RNF113A (ring finger protein 113A)
- RPS6KC1 (ribosomal protein S6 kinase C1)
- COL4A1 (collagen type IV alpha 1 chain)
- DOCK6 (dedicator of cytokinesis 6)
- SOD3 (superoxide dismutase 3)
- EPO (erythropoietin)
- MYT1 (myelin transcription factor 1)
- TBCK (TBC1 domain containing kinase)
- IL18 (interleukin 18)
- PC (pyruvate carboxylase)
- TFPI (tissue factor pathway inhibitor)
- SOX2 (SRY-box transcription factor 2)
- KRT20 (keratin 20)
- CLCN4 (Cl-/H+ antiporter 4)
- ARHGAP31 (Rho GTPase activating protein 31)
- IL10 (interleukin 10)
- ACE (angiotensin I converting enzyme)
- AARS2 (alanyl-tRNA synthetase 2, mitochondrial)
- TNF (tumor necrosis factor)
- PLA2G6 (phospholipase A2 group VI)
- TNFRSF1A (TNF receptor superfamily member 1A)
- NOTCH1 (notch receptor 1)
- MPLKIP (M-phase specific PLK1 interacting protein)
- CRP (C-reactive protein)
- NES (nestin)
- ECHS1 (enoyl-CoA hydratase, short chain 1)
- HOXD13 (homeobox D13)
- DLL4 (delta like canonical Notch ligand 4)

Set: Leukomalacia, Periventricular
Link: https://www.disgenet.org/browser/0/1/0/C0023529
